regulation of vascular associated smooth muscle cell apoptotic process (GO:1905459)
Mus musculus, miEAA, GO Annotations mature

microRNAs (1):
- mmu-miR-34a-5p
